Organism: Mus musculus
Source: miEAA, GO Annotations indirect mature

microRNAs (39):
mmu-miR-3065-5p mmu-miR-669m-5p mmu-miR-615-5p mmu-miR-466j mmu-miR-466i-3p mmu-let-7b-5p mmu-miR-500-3p mmu-miR-106b-5p mmu-miR-466k mmu-miR-541-5p mmu-miR-466l-5p mmu-miR-1188-5p mmu-miR-501-3p mmu-miR-17-5p mmu-miR-1192 mmu-miR-329-3p mmu-miR-466q mmu-miR-3071-5p mmu-miR-466m-5p mmu-miR-466n-5p mmu-miR-466i-5p mmu-miR-344c-3p mmu-miR-758-3p mmu-miR-181a-5p mmu-miR-1941-5p
mmu-miR-10a-5p mmu-miR-30c-5p mmu-miR-495-3p mmu-miR-29b-3p mmu-miR-9-5p mmu-miR-24-3p mmu-miR-466d-5p mmu-miR-466h-5p mmu-miR-30a-5p mmu-miR-344-3p mmu-miR-878-5p mmu-miR-362-3p mmu-miR-654-3p mmu-miR-338-5p

microRNA set: cell cycle (GO:0007049)
